Relations of Homo sapiens CLUL1 in MSigDB transcription factor motif sets, through Pathway Commons

CLUL1 has its expression controlled by FOXA1; GTF2A1; GTF2A2.